CDH10 (Homo sapiens): relations recorded in curated interaction databases

CDH10 interacts with CDH6 (HPRD) [PMID 10861224]; CDH9 (HPRD) [PMID 10861224]; COPS6 (IntAct/BioGRID/HPRD) [PMID 16169070]; CTNNA3 (IntAct/BioGRID) [PMID 28514442, 33961781]; CTNNB1 (IntAct/BioGRID) [PMID 10861224, 26496610]; JUP (BioGRID) [PMID 24722188]; PTN (IntAct/BioGRID/HPRD) [PMID 16169070].